Organism: Homo sapiens
Source: Enrichr library PFOCR Pathways 2023
Set type: genes read from a pathway figure of a published paper
Resource: https://pfocr.wikipathways.org/

Genes (56):
AKT1, ANGPT1, ATF2, BAD, BCR, BDNF, BRCA1, CCND1, CCND3, CCNE2, CD19, CDC37, CDK2, CDKN1B, CHUK, EIF4B, EIF4E, GRB2, HSP90AB1, INSR, IRS1, ITGAV, ITGB1, ITGB8, JAK1,
KRAS, LAMA1, LAMA3, LAMA4, MCL1, MDM2, MET, MLST8, MTOR, MYB, MYC, NTF3, OSMR, PDGFC, PDK1, PIK3CD, PIK3R1, PPP2R5A, PPP2R5C, PTEN, RAC1, RBL2, RHEB, RPS6KB1, RPS6KB2,
RXRA, SYK, THBS1, TSC1, TSC2, YWHAZ

Set: PMC7461028 F6
Study: PMC7461028
